Organism: Danio rerio
Source: Alliance of Genome Resources curated wild-type expression
Aspect: zebrafish anatomy

Genes expressed here (5):
- adarb1a (adenosine deaminase RNA specific B1a): (Larval:Protruding-mouth, RNA in situ) PMID:24818983
- col10a1a (collagen, type X, alpha 1a): (Larval:Day 4, RNA in situ) PMID:27908786
- eif3ea (eukaryotic translation initiation factor 3, subunit E, a): (Larval:Day 4, immunohistochemistry) PMID:17895999
- runx2b (RUNX family transcription factor 2b): (Hatching:Long-pec, RNA in situ) PMID:24858471; (Hatching:Long-pec, RNA in situ) PMID:19488987; 1 more
- sox9a (SRY-box transcription factor 9a): (Larval:Protruding-mouth, RNA in situ) PMID:30424580

Structure: ceratobranchial 5 cartilage
Ceratobranchial cartilage that is the most posterior, bilaterally paired ventral pharyngeal arch cartilage.
Identifier: ZFA:0001521
Parent terms: is a ceratobranchial cartilage; part of pharyngeal arch 7 skeleton
